Organism: Caenorhabditis elegans
Source: WormEnrichr library GO Biological Process 2018
Set type: genes annotated to a Gene Ontology biological process

Genes (27):
sop-2 ceh-33 prdx-2 elt-1 eif-3.F ref-1 mes-6 sdc-2 sdc-3 phf-10 lsy-12 mog-7 csn-2 sem-4 wnk-1 ccct-1 sars-1 sdc-1 fos-1 ztf-3 C37C3.2 egl-13 egl-5 ceh-32 cyn-2
drap-1 dpff-1

Gene list: ceh-34
